Organism: Homo sapiens
Source: Enrichr library Azimuth 2023
Set type: marker genes of a cell type
Resource: https://azimuth.hubmapconsortium.org/

Genes (9):
C19orf33 CXCL17 FAM3D KRT19 KRT8 MUC1 PSCA S100A14 TACSTD2

Gene set: Lung V2 (HLCA)-ann Finest level-Club (Nasal)
